# pace4

Organism: Homo sapiens
Source: Harmonizome dataset GeneRIF Biological Term Annotations
Set type: biological term
Association: gene-biological term associations from literature-supported statements describing functions of genes
Measurement: association by literature curation

Genes (10):
- RB1CC1 (RB1 inducible coiled-coil 1)
- PCSK6 (proprotein convertase subtilisin/kexin type 6)
- ADAMTS4 (ADAM metallopeptidase with thrombospondin type 1 motif 4)
- ASCL2 (achaete-scute family bHLH transcription factor 2)
- E2F1 (E2F transcription factor 1)
- ADAMTS5 (ADAM metallopeptidase with thrombospondin type 1 motif 5)
- PCSK1 (proprotein convertase subtilisin/kexin type 1)
- RCN3 (reticulocalbin 3)
- MIR124-1 (microRNA 124-1)
- PCSK2 (proprotein convertase subtilisin/kexin type 2)
